GO term: regulation of presynaptic membrane organization
Species: Mus musculus
Database: Gene Ontology annotations
Description: Any process that modulates the frequency, rate or extent of presynaptic membrane organization.
Identifier: GO:1901629
Synonyms: regulation of pre-synaptic membrane organization; regulation of presynaptic membrane organisation
Parent terms: is a regulation of synapse organization
Regulates: regulates presynaptic membrane organization
Child terms with annotated genes: positive regulation of presynaptic membrane organization (2)
Aspect: biological process
Evidence codes: IDA direct assay

Genes annotated directly (1):
- Lrrtm4 (leucine rich repeat transmembrane neuronal 4): acts upstream of or within, IDA PMID:23911104

Further genes annotated to more specific terms (2):
- Apoe (apolipoprotein E)
- Lrp4 (low density lipoprotein receptor-related protein 4)
